microRNA set: CAPN5
Species: Homo sapiens
Database: miEAA, miRTarBase mature

microRNAs (24):
hsa-miR-1277-5p, hsa-miR-1285-3p, hsa-miR-190a-3p, hsa-miR-214-3p, hsa-miR-2467-3p, hsa-miR-3187-5p, hsa-miR-338-3p, hsa-miR-3667-3p, hsa-miR-383-3p, hsa-miR-4268, hsa-miR-4448, hsa-miR-4530, hsa-miR-5011-5p, hsa-miR-5189-5p, hsa-miR-5702, hsa-miR-612, hsa-miR-6512-3p, hsa-miR-6720-5p, hsa-miR-6721-5p, hsa-miR-6734-3p, hsa-miR-6772-3p, hsa-miR-6847-5p, hsa-miR-6860, hsa-miR-873-5p
